Organism: Mus musculus
Source: miEAA, GO Annotations indirect mature

microRNAs (63):
- mmu-miR-374b-5p
- mmu-miR-344e-3p
- mmu-miR-34a-5p
- mmu-miR-150-5p
- mmu-miR-3474
- mmu-miR-376b-3p
- mmu-miR-466p-5p
- mmu-miR-363-3p
- mmu-miR-7b-5p
- mmu-miR-204-5p
- mmu-miR-497a-5p
- mmu-miR-466e-5p
- mmu-miR-541-5p
- mmu-miR-195a-5p
- mmu-miR-466i-5p
- mmu-miR-503-5p
- mmu-miR-490-5p
- mmu-miR-16-5p
- mmu-miR-1a-3p
- mmu-miR-15a-5p
- mmu-miR-3110-5p
- mmu-miR-429-3p
- mmu-miR-344d-3p
- mmu-miR-221-3p
- mmu-miR-466a-5p
- mmu-miR-30e-5p
- mmu-miR-181a-5p
- mmu-miR-3087-3p
- mmu-miR-24-3p
- mmu-miR-222-3p
- mmu-miR-27a-3p
- mmu-miR-425-5p
- mmu-miR-495-3p
- mmu-miR-467a-5p
- mmu-miR-210-3p
- mmu-miR-369-3p
- mmu-miR-449a-5p
- mmu-miR-466l-5p
- mmu-miR-26b-5p
- mmu-miR-181b-5p
- mmu-miR-223-3p
- mmu-miR-3098-3p
- mmu-miR-410-3p
- mmu-miR-143-5p
- mmu-miR-126a-5p
- mmu-miR-3105-3p
- mmu-miR-125b-1-3p
- mmu-miR-706
- mmu-miR-466k
- mmu-miR-5127
- mmu-miR-26a-5p
- mmu-miR-23a-3p
- mmu-miR-1192
- mmu-miR-34b-5p
- mmu-miR-154-5p
- mmu-miR-1187
- mmu-miR-466d-5p
- mmu-miR-1904
- mmu-miR-340-5p
- mmu-miR-142a-5p
- mmu-miR-140-5p
- mmu-miR-5125
- mmu-miR-133a-3p

microRNA set: epithelial cell apoptotic process (GO:1904019)
